Organism: Homo sapiens
Source: Harmonizome dataset COMPARTMENTS Text-mining Protein Localization Evidence Scores
Set type: cellular component
Association: protein-cellular component associations from automated text-mining of biomedical literature
Measurement: association by text-mining

Genes (2819):
SYP, CHGA, TYR, ACR, SYN1, INS, SYT1, NSF, RAB3A, LTF, SLC18A2, POMC, SCG2, CHGB, RAB27A, MPO, DNAH8, VAPA, ACP3, VWF, DBH, NPS, SST, VAMP2, SLC17A7,
SV2A, TYRP1, LAMP1, PRL, CPE, PMEL, ZP3, TF, CALCA, STX1A, ARF1, MYO5A, SNAP23, SLC18A3, GCG, SELP, ATP12A, ATP4A, GAST, CGB3, CGB8, CGB5, CGB7, DNAJC5, ALB,
RPH3A, FTL, FTH1, TH, STXBP1, CALM2, CALM3, CALM1, SLC17A6, SNAP91, TAC1, CD63, GP2, DECR1, RAB3D, NPY, LYZ, PF4, MLPH, PENK, SYN3, MSH6, MARCHF7, ENO2, PAM,
CTSD, PPY, VAMP3, CCK, SLC32A1, SCG5, DNAJC6, UNC13B, CTSG, NPPA, CMA1, RAB1B, AMPH, F8, PPBP, SYN2, SV2B, ARF3, RAP2B, ZP2, TFRC, SAR1A, REN, VAMP1, ABCA3,
EXOC3, CSN1S1, GUSB, DCT, SYT2, TRH, ALPG, ALPL, SH3GL2, ALPP, NAPA, HSPA8, SEC13, PLA2G1B, HPS1, EEA1, NGF, SYT4, SPAM1, SYTL4, GNRH1, STX4, SLC17A8, PDYN, PRTN3,
EPS15, ELANE, UNC13A, AKAP13, SYNJ1, MGAM, CDKN2A, VAMP8, SRGN, MYO1G, BSN, RIMS1, IAPP, STX6, SYT3, SV2C, ZP4, ABCA12, FURIN, EPX, SFTPB, PCSK2, ACRV1, SLC30A3, DNM1,
SEC24B, SCG3, VIP, BDNF, ITGAM, RAB27B, ANXA7, SYT7, MLANA, RAB1A, CHAT, CTSB, AP2M1, RAB38, RAB3B, AP2B1, CPA6, PTPRN, CEBPE, SFTPC, MITF, GRP, ARHGAP45, AVP, RAB3C,
AZU1, TES, CEACAM8, ANXA2, NTS, RAB5A, SYNPR, HPS3, COPE, SLC11A1, CPB1, LAMP2, RAC2, STON2, ACHE, CAT, STX3, ARF6, GAD2, CPA3, OCA2, RNASE3, CDC42, TGOLN2, CD46,
KIF1A, CLINT1, SRC, ATP6V0A1, EXOC6, AP1M2, BLOC1S6, HLA-B, PNMT, RAB2A, ATP11A, AP3B1, GOLPH3, M6PR, RAB8A, STX2, EXOC2, CYTH1, SNAP25, ZP1, PRF1, DNM2, HAS1, BPI, HLA-A,
SLC30A8, VAMP4, PROS2P, PTH, CD4, FLG, COPB2, F2RL1, TG, RALA, SNAPIN, SYCN, CTSL, VGF, PCSK1, TNF, HDC, EXOC7, CD34, MRC1, SCAMP1, GAK, GPR143, NT5E, SOX17,
CTSS, FN1, STX5, FIG4, SOD2, ANXA4, GHRH, SPAG9, MMRN1, CRH, RAB32, PPFIA3, CTRL, CR1, TLR2, CAV1, HBA2, DPY19L2, UNC13D, HPS4, AKT1, HBA1, RAC1, MNX1, YKT6,
CD79A, PPFIA1, CSF2, MYO7A, ANXA1, ADCY2, RAC3, PLEK, CRISP2, SCAMP2, CLCN3, GAL, CAMP, PLAT, PLD2, CADPS2, CPLX1, LPO, SLC24A5, C5AR1, CXCL8, EXOC5, SYT6, DCTN1, GSTA2,
PYY, NDUFB11, BPIFA2, RHO, RNASE2, KRT38, GSTA3, ARRB1, MYO6, ANXA6, GSTA4, OTOF, GSTA1, SYNGR2, PGRMC1, GLB1, HPS5, IZUMO1, ZPBP, HSPA4, B3GAT1, GPNMB, STXBP3, DTNBP1, ARRB2,
FOXM1, IRGM, CORO1A, ACRBP, VPS53, CANX, GSC2, HIP1R, PCSK6, FOXA2, CAPS2, PI3, SERPINA4, KLK11, LORICRIN, RABEP1, CLC, HIP1, ACE, ARF4, VPS54, ARFGAP2, FGF2, STXBP2, MC1R,
LMAN1, ADAMTS13, SYK, ESX1, VTI1B, TCP11, IL1B, IVL, RAB26, TSHB, SCFD1, ITGA2B, NCS1, PLD1, SNX9, GDI2, SPATA16, ANXA5, LYST, APOE, SEC24C, KLK1, USO1, DDC, CPLX2,
SYT11, ANGPT2, LCN2, IGF2R, SYTL2, HTT, ADRB2, CD68, TGFB1, PCSK1N, SVOP, ERC1, SFTPD, CARD17P, VCL, CLTB, HSPA9, SLC45A2, HPS6, NECAP1, EPN1, RCAN1, SERPINB1, LDLR, VPS52,
ADAM2, EGFR, SYT5, MYO5C, STX1B, SLC18A1, PRDX6, USE1, PIK3C3, AP1S1, HLA-C, CALB1, ICA1, KIFC1, PCLO, BCHE, GH1, BLOC1S5, FLOT1, ARF5, PACSIN1, PROM1, MARCKS, CTSC, VPS33B,
OPRM1, GPX5, NCAM1, PTPN9, SLC11A2, GOSR2, RAB11A, GPX4, CHRD, TSPO, RNPEP, ACTA1, PICALM, GHRL, ASTL, GGA1, GGA2, RAB37, RILP, LEP, F5, SYNJ2, THBS1, GBA1, NTF3,
G6PC1, HCK, ZAN, CFTR, RAB28, KITLG, RIMS2, ARFGAP3, PLG, TPH1, ADM, TCN1, SLC30A10, GPX1, SPACA3, MUC5B, MLN, CD44, APP, CA2, ITSN1, SYNRG, CD55, PLCZ1, BIN1,
GOPC, VAMP7, SCIN, REG3A, PVALB, SEC23A, AQP5, MYD88, AP1M1, FAM3C, SPACA1, RAB10, DNAJC5B, MYRIP, PTPN11, VPS33A, DAB2, RGS19, MREG, ATP6AP1, RNASEH2A, ADCYAP1, OVGP1, PRSS1, MIXL1,
DNM1L, F2R, PCSK4, FCGR2A, RAB18, SEC24A, NKX2-1, SYT9, REG1A, PNLIP, SLC6A4, GNAS, LYZL4, FGF7, EHD1, CTSH, KIF5B, PTPRD, NIPAL4, AP2S1, ATP7A, CACNA1B, CALR, CDK20, MIA3,
LRP2, CPA4, SCGB1A1, PTPN3, SLC10A4, CAV2, KLK8, PICK1, MAP2, STXBP5, TLR4, SLC25A16, PTPN12, BMP4, RAB43, PRKD1, DNMBP, INPP5D, CPD, KRT83, PACSIN3, PNN, PGR, INSR, HSPD1,
TMEM79, MFGE8, PLA2G2A, MMP9, STX7, RAB3GAP1, ICAM1, GIPC1, BLOC1S3, SAG, ITGA2, TLR9, MMP8, CADPS, AQP6, RAB21, DKKL1, CTTN, IGF1, SGTA, RAPGEF4, GCK, TMED10, GAP43, SHH,
TP53, MYLK, BET1, OCRL, ACTB, HRAS, SEC24D, SYBU, DMBT1, SLC30A4, KNG1, COA8, RAPGEF3, SYT12, SYNGR3, MGAT4C, NOTCH1, PLA2G10, AFTPH, CD86, SLC30A2, DMXL2, GSN, NLRP3, CSNK2A2,
GSC, DRD2, P2RX1, ACP2, ANXA3, CDK5, RCAN2, ACTG1, AAK1, COPA, RAB34, GAD1, IGKV1-17, CLTC, SELL, SPINK5, KRT37, RAB33A, HCRT, CAMK1, B2M, RAB23, EDA, CXCR2, OTX2,
ABCC8, ARHGAP1, STATH, DNAJB6, WDR72, GFAP, TGM1, RESP18, ERVW-1, PDGFRA, ATG5, ATP8A1, CCIN, STX10, SELE, LRRK2, SERPINE2, REM1, LNPEP, ANPEP, MYO1E, PGC, ALOX12B, FCGR3A, YES1,
CD9, GZMB, PATE4, WASL, TUBA1A, CALB2, CTSV, SMPD1, PCSK7, ENTPD5, CSNK2B, ARFIP1, FUT4, SYPL1, CLGN, AMY2A, FGR, OXT, PATE2, DCXR, PIP5K1C, AQP12A, RHOB, VEGFA, PI4K2A,
RAB20, SLC6A1, PKDREJ, PFN1, CYBA, GNAQ, FGF1, KRT36, LYZL6, ITPR3, DNM3, THBD, PEBP1, KLK3, EDN3, ESR1, RALGDS, STX18, TMPRSS15, COPZ1, SCARB2, FMN1, MBOAT2, SORT1, DNAJB1,
AP1S2, RALB, PAX6, NLGN1, CERK, CD59, SPA17, SCAMP5, COX5A, MCM8, PCNA, TRPV1, COPZ2, CREB1, ARSA, CHRNA4, SEPTIN5, RAB11B, CDIPT, GDI1, ITPR1, FOS, PIP4K2A, SEC31A, PLA2G5,
TEX101, IL5, KLK7, LGALS7, CDH5, SCYL2, STX16, SVOPL, ANK1, PLIN3, OR1J2, TFAP2A, TRIP10, KTN1, AP3D1, IL1A, IL11, ECE1, ZDHHC17, WNT3A, SERPINC1, F3, CAMK2G, NLRC4, SPINK2,
PIGR, PITPNB, NES, CASP3, CATSPER1, MELTF, THY1, CD177, INSM2, ANKRD27, SNX19, ATN1, SPESP1, ANXA11, SUPT20H, SLC2A1, TPSAB1, CGA, CA6, PFN2, ENTPD1, SLC17A9, SLC1A3, RABAC1, UGCG,
VPS16, AP2A1, SCAMP4, IL6, VPS39, SDF4, NBEA, CDH1, SELPLG, GAPDH, AQP1, GSTM1, GDNF, AIM2, SNCB, AMELX, GIP, SPACA4, NGFR, CABIN1, SH3GL1, COG4, LYN, MBTPS1, IL2,
MYO5B, MIA2, AMELY, TAP1, KCNK3, TTR, SYT10, RIMS3, LALBA, UMOD, MBP, ECRG4, BCAP31, GPHN, KIF1B, FYN, COPB1, PLIN2, IL4, EZR, F2, FOXH1, MYO1B, DYNLT4, AFP,
CD36, MYO1C, TIMD4, EDN1, KLRC3, KRT20, WASHC4, PF4V1, CCL2, INPP5A, SCARB1, LMAN2, EXOC8, SEC16A, CYB561A3, IL2RG, PTEN, SAA1, CYP51A1, LAP3, CELA1, AGT, CD99, CDH2, GHSR,
BICDL1, INPPL1, HGS, RAB41, GRK2, GPR162, PFN4, DPEP3, CST3, GGA3, BECN1, NOS3, ARHGDIA, DPEP2, SLC5A7, WAS, SLC35D3, SAR1B, SNCAIP, PTGDS, ATG7, ACSL4, BHLHA15, MADD, VPS18,
P2RY2, CDSN, CD80, SYNGR1, VPS11, STXBP4, RAB6C, NTF4, PLA2G4A, DEFA3, SRCIN1, NPR1, ARSH, ABR, GLUL, NPC2, GNA15, KRT7, PIWIL1, CLIP1, CARD9, PRKN, PTPA, PTBP1, PKM,
SRPX2, SCYL1, CRISP3, GOT2, ENTPD4, KDELR1, ASIP, DUOX1, CASK, OSBP, TFF1, MAPT, RACK1, GNA11, PTBP2, STAB2, TFF3, BICD1, EOMES, GRIP1, FLT1, SLC35A1, MIF4GD, KIF3A, HMGA2,
DNTT, TBC1D10A, GSTM5, CXCL1, AP2A2, B4GALT6, CFH, SLC24A4, CTSE, RAB22A, PLAU, SEPTIN3, C3, RAB15, GRB2, LGALS3, SLC9B2, ATP6V1F, VCAM1, NPC1, CABP7, RAB4B, TFF2, ITSN2, WBP2NL,
GOLGA3, DEFA4, PRAF2, SEBOX, ZNHIT2, ABCA1, CAV3, FXYD1, ADCY10, SHBG, SPARC, SSTR2, PLD4, GCNT1, SCAMP3, REST, KCNJ11, ACSM2A, ATP6V1H, FSHB, SLC30A1, HYAL4, KRTDAP, ARHGAP18, DEFA5,
CHPF, PRSS3, RAP1A, SC5D, AGTR1, ST8SIA6, CHN2, PPIB, TNP2, GRM7, L1CAM, PRM1, SNTB2, LCK, SAA2, GUCY2C, MARCKSL1, TPM1, SLC1A2, PTCH1, TECTA, PER2, SRI, TLR7, NEXN,
MRPL58, NPPB, EQTN, PRNP, APLP2, MUC19, GMIP, SH3GL3, FABP9, HLA-DRB1, CA1, GOSR1, NOG, ADA, SLC9A6, SERPINB6, PCLAF, PPP1CC, MELK, TESMIN, ARHGAP26, SPP1, SLC35A3, MORN2, H1-7,
RND2, ADORA3, FES, WASH7P, KRT14, TXNDC8, CEL, RAPSN, LEPR, DPP4, TBX1, WASH6P, MTOR, CORT, KIF13A, ELOVL4, GDF5, WASHC1, RTN1, COPG1, P2RX4, ALOXE3, GNRHR, SLC17A5, APOB,
ECE2, GZMA, ABCB6, AHNAK, FCGR1A, TSSK2, ARHGAP23, DYNLT2B, PGAM4, NDUFAB1, DBNL, CCZ1B, CCZ1, NLRX1, MAOA, PAEP, RER1, ZNF787, PER1, CALCRL, KDR, DEFB4A, GP6, FGF8, TPST2,
RYR1, CTLA4, AHRR, TMX1, TPD52, ARFIP2, LRBA, LRPAP1, CA4, GCNT4, HTRA1, SUCLG2, ALLC, CTBP2, SEMG1, PLLP, PPT1, METTL13, WRNIP1, UNC13C, HK1, POTEI, CLEC7A, BOC, ZDHHC3,
CXCL12, SERPINE1, BNC2, P2RX2, MAPK3, ERC2, ACT, SI, WASHC3, PATE3, LYZL1, LYZL2, VSTM2A, CAPN11, LPCAT3, COPG2, COG6, PTHLH, POTEF, P2RX7, PAX4, NBR1, SLC9A5, RAP2A, UGT2B17,
A2M, ARHGAP20, ARHGAP25, ARHGAP12, ARHGAP19, SRGAP3, ARHGAP22, ARHGAP9, ABCA7, SRGAP1, ARHGAP6, CORO7, ARHGAP17, SLC34A1, CHN1, RABGGTA, ARHGAP27, ST8SIA5, AP1G1, PIK3R1, CASP14, BLOC1S4, UTY, ARHGAP15, SLC40A1,
SYT14, ARHGAP24, ZNF85, IGLV1-50, ARHGAP5, CNIH4, RHOU, BATF2, NMS, DYDC1, MNT, NAPG, XDH, RAB5C, SKIC2, DDHD1, TMED2, NAV2, SEH1L, CD40, ARHGAP21, CSF3R, DEF6, NUP85, SLC35F1,
MERTK, HPD, STPG1, MCAM, CD209, ASAP1, HAL, KCTD7, GPAT2, OSTC, SEC23IP, DRG1, CHKA, GRIA1, ARHGAP4, EXPH5, NRDC, PEX11B, CHDH, ADAR, PI4KA, DIS3, ATP7B, PAH, PIK3R2,
PPA2, SKIC3, ERGIC2, EXOSC2, MAFG, GLIPR1L1, HLA-DMA, CD1B, FPR1, NCBP1, AP1B1, SMR3B, AP3M2, CSNK1G2, INPP5K, FGF22, AQR, ARHGAP10, ZBTB14, MIDN, PIP5KL1, CLEC3B, FA2H, DENND4A, STARD8,
AGBL4, EXOC3L2, S100A9, SH3GLB2, NOS2, CD1C, CAPN8, TLR3, RBFOX3, NUP107, SPNS3, SEC14L1, PDCD6IP, P2RY14, SYTL1, RAB7A, STX19, SNCG, TLR8, CSNK1G1, MAMDC4, SLC2A8, MIR203A, EDEM1, UNC93A,
MCFD2, AGAP1, WIPI2, PRB3, GPAT3, EXOC4, LYVE1, VIPAS39, SLC22A25, SLC2A12, FBXW9, UGDH, TAPBP, TOR1A, GLIPR1, EXOSC4, DUOX2, BCKDHA, ADSL, AZIN1, PRDM11, ABCB11, RFK, GRIN2B, RAB31,
PRSS58, TSPAN7, SEPTIN6, ITLN2, LDLRAP1, KLHL12, SLC22A24, CD40LG, RUBCN, NPDC1, CD81, SERPINA3, C19orf48P, SLC6A17, GIGYF2, PDPN, POU4F2, HAND2, CTSZ, GPAM, ARCN1, PHF5A, CCL26, ALX1, ARFRP1,
CELA3B, POU4F1, MUSK, SLC22A23, DPH2, DOC2A, EXOSC5, SEC31B, CTBP1, CEACAM6, WDR7, TSR2, DAND5, CD276, GPR15, EXOSC8, TREML1, KCNC4, CRLF3, AP1S3, VMP1, USP9X, RPH3AL, MPPE1, NTSR1,
SNX21, ABL2, SLC4A8, ALX4, MICAL3, PHLDB2, MIR210, BCAP29, NKD2, MYSM1, IGLV9-49, RASD1, RNF25, DKK1, CXCR1, SNX33, CYBB, DIS3L2, WIPI1, NCDN, PNCK, GRIN2A, CDK16, ASPSCR1, EXOSC3,
SFTA2, MT3, GP1BA, PPBPP1, PTF1A, SLC6A5, DICER1, MEFV, STX17, NIPSNAP3A, TSG101, CYBRD1, NECAP2, PRDX5, LHX6, IKBKG, SYS1, MIR21, ATP6V0D1, STON1, UBQLN3, ZC3HAV1, UBAC1, CCDC88C, ETV6,
TRIM9, LRP5, MIP, HPCA, RAB17, TLR6, STAB1, DRD3, POU3F2, ARMC9, GRM3, GPR155, BTBD9, PGAP1, RBP3, TFPI, SQSTM1, TMEM45A, TLR1, CHST7, PIP5K1B, SLAMF8, LHX1, DHX9, XG,
IL31RA, PIP5K1A, ECI1, TSKS, ZNRF2, KCNK9, APEH, ALDH3A2, PCDHA3, NF1, FBXL20, TRPM7, DCLK1, DIS3L, NRXN1, CLIP2, CPM, MSH4, STEAP3, NKD1, SGTB, GLS2, RBSN, STARD13, ZIC1,
CST9, KIRREL1, SOX2, BLOC1S1, A2ML1, XRN1, HAP1, PRSS45P, CALN1, MON2, TMEM176B, RAB8B, NCAPG, MTBP, NUP133, KCNJ13, ATP6V1E1, FLOT2, NRN1, SMCP, SPECC1, FCGRT, PNPLA2, SLC9A7, THEM5,
GCNT2, AP3B2, SCRG1, ATG4C, P2RX3, MON1B, KLK5, KIF1C, DLG4, ZCCHC7, RILPL1, PDE4C, GNL1, ACTG2, ZNRF1, SMPD3, CSTA, ZBTB20, VAV1, CD83, KHSRP, PNPT1, CDC16, RACGAP1, GGN,
NCF4, EXT2, EDNRB, BTC, SLC35G5, NOX5, WDR36, TEKT1, THPO, DHFR, KRT5, SPINK13, VAV3, KRT32, DNAJA2, PAX3, NUP37, ARAP1, HELB, SCNN1G, NUCB1, SHROOM2, CLPB, KRT35, ZFYVE26,
AGO2, EXT1, RAB36, NASP, MAT1A, EXOSC10, AQP11, TPO, KLC2, PDXP, KLF2, PARN, ST6GAL1, KLRK1, SHD, BAGE2, DHX36, TRAC, EHD2, ATP6V1G1, BNIP1, SKIC8, RBBP9, CPVL, CDK13,
LCN6, NAIP, CAGE1, PMCH, THOP1, FLNB, TNFRSF1A, RAPGEF5, FPR2, UXT, FUT5, BSPH1, KIF25, LYPD4, TENT4A, RDH5, CAPN7, SIGLEC7, PEG3, B3GALT4, TTC29, SLC48A1, MIR17, IFI30, RIMBP3,
LYPD1, VDAC2, NPTX2, KIF5C, EXOSC9, ANXA8, MAGEA3, UBR7, COG8, H1-6, HLA-E, VANGL2, TBC1D20, FCHO1, ANXA13, FOXN1, AP1AR, RAB5B, ADORA2B, SH3KBP1, PRCC, MAFF, CALCOCO2, SLC25A29, MB,
GOLIM4, MIR223, LDHC, DDX19B, AQP2, AQP8, CLN8, CBARP, RAB6A, OXER1, COG5, GNPDA1, ODAPH, BPIFA1, CYTH2, GBP5, WDR83, FASLG, CD207, GCM2, SSX2IP, ALOX5AP, TSPAN8, CD24, KDM5D,
LRRN3, DBN1, PSMB7, TSR1, MIR192, ST8SIA4, EDF1, LBP, RILPL2, ULBP2, ZNF77, ATF1, IRX2-DT, EPN2, KLC3, RBM7, LY75, CYYR1, S100A8, LRRC24, CWC15, RAB11FIP1, SYTL5, SREBF2, INPP5B,
CHMP4C, FNDC3A, KRT75, ATG13, ADCYAP1R1, VSIG4, CLPP, ADAM10, ANTXR1, ELMO1, SLC10A1, CD69, KRT15, ETV1, RBKS, ADRA2B, YWHAB, PPARGC1B, IL10, SLPI, STAT3, EPGN, BOLL, XRN2, COG7,
TPST1, EPCAM, SPINK1, BCL2A1, LGMN, NOD2, MAF, SETDB2, SCRT1, PLXNC1, TBC1D10B, CD19, PLEKHB1, UGGT2, AMPD2, RHBDD1, LSM1, MAP9, GOLGA5, MAN2B1, CNOT10, VIT, MYO1A, GCA, PODXL,
MICA, SRRM1, MGAT5, SPR, TNS1, DCPS, OTP, MCOLN3, RAX2, ALG12, MS4A2, TENT4B, MALL, PLCB1, NLRP10, IRF3, EVX1, SGMS2, CPA1, MIR221, C1D, C5, TXNDC16, G2E3, MSX1,
PADI6, WDR11, ANKRD49, APLN, CYLD, HVCN1, CYP46A1, CLVS1, ULBP1, DPP10, EIF4E1B, TFG, NANOG, CCL3, CCKAR, CEBPD, FOXB1, CHM, ST8SIA2, FRY, RNF19B, CDH17, GAS6, OGDH, ZDHHC13,
RHAG, BATF3, AQP7, MIR222, MIR22, GRSF1, STING1, MRAP, HPSE, PDE1A, SLC1A4, IRF8, MSI2, SMPD2, SCARF1, GTPBP1, DLX1, KLK6, FLG2, DEFB103B, ANAPC7, IRF2BP1, GPRC5B, LY96, RUNX1,
ITPRID2, IDE, PROC, MIR19A, BCS1L, PPP1R12A, RIC3, ATG2B, OGT, PRRT2, GAPVD1, CLCN2, MYH2, ATP6V0B, CD1D, RHOQ, HCFC1, STX11, EFNA3, CAPN1, SNRNP40, DDX53, SLC22A20P, MTREX, FOXP3,
TSC2, FABP7, PCCA, CRTAC1, MPHOSPH6, SLC30A7, SMAD5-AS1, JAK3, GLS, ZG16B, PIGY, LMX1B, REG1B, OPHN1, DAZL, PDCD4, ATP6V0E1, ATP1A4, TRAPPC2, MARCHF8, GCDH, CAMTA1, MMGT1, TMPRSS2, RICTOR,
PRND, SEC23B, LOC102724852, GYS2, ABCC4, MYOC, PIGA, NYNRIN, MIR100, MYO10, PROS1, PRG3, WNT3, OLFM4, MSMB, TCIRG1, HOXA1, APLNR, FDFT1, MIR137, SOX3, B4GALT3, B4GALT2, PABPN1, IGHG2,
PKNOX2, DENND2B, DCP2, NANOS3, CD82, CASD1, EEF1B2, MTR, FETUB, LHX8, BST1, GSTO1, PSEN1, RNASE1, DSG1, CST4, DPEP1, KRT80, EPHA3, CCNB2, ABCC5, CYP4F22, SLC26A2, ZCCHC8, DSC1,
RUVBL1, TSPAN3, ANGPT1, CSNK1D, MIR146A, CCDC27, B4GALT5, LGALS9, TRAPPC9, BMP2, TNFRSF10D, MSX2, MYDGF, DDX60, SMAD2, DOCK2, LAMP3, SCNN1A, GDF9, TRIM33, HEPACAM, PPCDC, VPS4B, THBS4, GPHRB,
GPHRA, ETFA, IMPACT, ELOVL3, HRNR, PRDM14, NDFIP1, HDGF, SNRNP200, CCL3L1, MIR214, CSDE1, GTF2IRD1, HOXD4, LRRC38, ALDH1A3, SSU72, NPHS2, MYLK2, JMY, GOLGA2, ARL6IP5, NPM2, EXOC3L1, PGLYRP1,
SOX6, BLVRB, EDIL3, PREB, DPY19L3, CHSY3, ZC3H18, HECW2, STS, ATP8B3, UAP1, PNMA6A, FGF4, MIR145, HSD11B1, DCHS2, CERS2, MUC13, POMT2, TMEM190, IGSF8, FAM8A1, PPARA, SLC2A4, CARHSP1,
WNT2, DOCK5, FNBP1, PFKFB4, HSPA2, MYOF, BAG6, ADAM17, CCL17, LGALS3BP, TNFRSF21, PYCARD, USF2, CTRB2, ELSPBP1, DENND4C, SLC35A2, FRZB, CNOT1, MAP3K11, VNN2, CCDC88A, ISL1, PCTP, ABCF2,
TNFRSF10C, HYAL3, EGLN1, ALPK1, FUT9, AKAP4, TXNDC17, ATP5F1E, LILRA6, PABPC1, IGFBP7, DMBX1, CHST8, HOXD10, SLC35B4, ARRDC1, SETX, PLA2G12A, PCF11, MUC16, WBP2, MICB, B4GALNT2, DCAF7, MIER1,
WDFY2, CLASP1, ZNF185, TRIP12, BOD1, VARS1, MIR130B, ENOX1, ESAM, ITLN1, STK31, CNGA1, ROR2, SDCBP, MAGEE1, SEC22C, RAMP2, CYLC2, DRC9, CUX1, SAC3D1, WNT1, DLX5, MARCHF11, LY9,
PHF7, NRSN2, IQGAP1, SYT8, CLPS, NPC1L1, CER1, RPTN, RECK, MTO1, TALDO1, FBXO43, ISG20L2, VASP, DDX56, TBX6, REEP5, SPAG8, SH3RF1, UGGT1, ABCB1, NGB, NACA3P, LGALS13, DEGS2,
TREX1, MIR197, AMT, SIX6, CTRB1, VASN, TNIK, SATB2, RAB2B, PHTF1, PAFAH1B2, WNT5A, MLF2, CES2, LIG3, TPBG, GADD45G, ARPC2, ELAVL1, PAFAH1B3, TNP1, YJU2B, ZNF436, GBA2, MIR4315-2,
MIR4315-1, EMSY, GPR83, PLA2G3, NLRP8, TMOD4, ATP6V1D, AATF, KIFC2, RTN4R, ATOX1, GLRA3, SPANXA1, SPANXA2, PRKAB1, TRAP1, KCNK6, PTX4, BMPER, PLVAP, TIE1, AVL9, ZNF512, GLIS2, RPE65,
ADGRL1, UNC93B1, F7, GLO1, UHMK1, FASN, CLASP2, PSMD8, GCSH, SLC12A1, ABHD5, CUBN, ARMC10, RBM23, RORC, SP3, SLC13A3, SEC22A, GLRB, TUG1, DPAGT1, GFI1, GLG1, PIKFYVE, SERPINA1,
HLA-DRB4, HM13, HSP90AA1, UCHL3, VPS13A, SNAP29, RAB40B, SOCS5, UTP3, ANKH, AKAP8, TNFRSF11B, MIR26B, TEKT3, B4GALT1, AICDA, TMX2, LRRC59, MMP25, FANCL, DEFB103A, PROK2, MSI1, GABRA1, LIPT2,
PRSS8, APPBP2, EHMT1, RUVBL2, TYSND1, PRM2, EPB41, SUN5, AHSG, HOXA2, MIR98, ERBB2, RD3, SPRR3, MME, STOM, CIITA, ING3, ZC3H14, VPS4A, PDGFB, CDC50A, CSTF2T, CLK3, FUT6,
SHC1, COL11A2P1, ABCG1, COL11A1, HOXB9, ZFP36, DEFB126, HLA-DPB1, EPS8, KRT31, PDXK, ERF, C7, AZGP1, SERPINA5, HPN, CSF3, ZPBP2, ENTPD8, KPNA6, GABRA3, XPNPEP1, WWP2, MFSD8, BHLHE41,
SNX25, LGI3, ENG, CLEC11A, HYAL1, CAMK4, PIGB, PRKD2, ATG9A, FADS3, BMI1, COL3A1, DLX3, MPL, TCOF1, NIP7, MIA, ADAM9, ADAMTS10, RUNDC3A, EPPIN, RANBP9, GLIPR2, GPR32, SOS1,
CBLIF, TMEM11, WNT4, HLX, URM1, UCP2, VRK1, GGNBP1, H1-1, MAPK10, BMP5, NAB2, TBX2, INHBA, MAP2K1, FTCD, PAX9, TRMT61A, CARTPT, PTPN6, MAN2A2, ATP2C1, EYA1, CYGB, ADI1,
TRIM32, MTA1, RBBP5, DDX1, CAPZA3, OPRK1, DYRK1B, ARPC3, FOLH1, CD300LB, CR2, CYB5R3, EBAG9, PPP1R14A, TGM6, SH3PXD2B, QTRT1, HLA-G, C1QBP, RASGRF1, CATSPER4, KCNB1, LCN8, TPT1, PPAN,
CST6, SCAP, PROX1, SH3GLB1, SLC25A20, CYP4F2, RLBP1, LYPD3, SLC2A11, OTOG, CHPT1, SLC39A3, TNRC6B, CIDEB, MBL2, RGS9BP, HSP90B1, BBS2, ST3GAL5, TECR, RPL8, PMP2, GALNT3, IL33R, ZNF692,
BICD2, BTN1A1, GADD45A, DVL2, MIRLET7D, GSAP, TP53INP1, VDR, PRCD, VTA1, PTPN7, NMU, SELENBP1, ILF3, BEAN1, DDX4, HLA-DQB1, PLA2G2D, CREM, MAFB, C4BPA, COLEC10, DUT, CYP17A1, TBC1D4,
AMER1, DDX42, CD5L, SMAD4, EMILIN1, PZP, INSIG1, RAB33B, CIDEC, FGF3, SLBP, MUC1, TRPC7, MORF4, DSC3, HOXA5, SNX31, HCRTR2, XPNPEP2, CATSPER3, CKB, SUPT5H, MALT1, ADAM15, KRT9,
PLAUR, EXOC1, PGF, CFC1, NEUROG1, DGKA, NEDD4, SPAG11A, CYP27B1, GATA1, ATP13A2, ETF1, GRHL3, CD37, NOTCH3, RPP14, RPS13, KLKB1, PFN3, RPL19, DYM, YWHAH, CALR3, SREBF1, PI4KB,
ENTPD3, TLN1, CCNB1, PPP1R15B, STMN3, USP8, ASPA, PINX1, MIR133B, DUSP9, LPA, SPINT1, CCL18, SLC7A4, MYCN, PTGDR, ACVR2A, TFIP11, PDE4B, NOTCH2NLA, PLBD2, ENPP2, PLOD1, PHF21A, UTP20,
PHOX2A, HIF3A, KIF21B, GSX2, CABP1, CD47, LAMA5, NCF2, A4GNT, NOTCH2, TMPRSS13, BMP7, AKT3, LDB1, SLC3A1, CSH1, OLIG2, SZRD1, PPARD, DHX30, PLA2G15, CPB2, GDF2, SPAG11B, TNFSF10,
PHF13, DMRT1, NDN, JAM3, CARS1, BTG3, MRPL13, GNPAT, DGKD, COMP, SLC25A17, RGS1, HSF1, CRCP, SEC61A1, GABBR1, S100A10, PKHD1, MIR27B, PKN1, SF3B3, FOXC1, CAPN5, CEPT1, HYAL2,
USB1, RAB24, BSCL2, ITGA3, C4B, KCNQ1, RBMXL1, PGM1, PRDX4, NDST2, RLN3, HAVCR1, CSH2, PTPRN2, GPX2, TCHH, GLA, ASCL1, CTBS, GZMH, MAPK4, NDUFA5, C2, APC, CNOT6,
OSGEP, GRK4, ALPI, PRUNE1, DRD4, CSPG4, SEC16B, ADORA2A, MAL, CYP1A2, AREG, CLN3, IFI16, SOX1, KRT16, ABCG2, SPAG7, SIGLEC10, GZMK, STK17B, CFD, MUC7, GANC, FFAR2, MIR183,
DKK4, SPTLC2, PHB2, NUP153, FGF5, ENGASE, AGFG1, DUSP2, CLNK, PLIN4, LSM7, RASA3, SFRP4, CXCL11, EPS15L1, IFNA17, EN2, NLRP4, PRICKLE1, NT5C1A, GCOM1, LVRN, STC2, CDON, DDX3Y,
DDIT3, DBT, TNFRSF11A, TPM3, ITGA6, NOTCH4, GPS1, PDGFA, KCNJ4, SERPIND1, SNX17, ZFX, CDK5R1, DUSP14, PATE1, RNASE6, SNX3, TAC3, SYNC, NT5C, ACTA2, ACTR2, SEPTIN7, SYT13, POU5F1B,
AURKAIP1, SAV1, ULBP3, CAST, MRM2, DNAH3, FOXC2, SPEF2, DDOST, ARSL, IDH2, ERI1, SRSF10, MAPK8IP3, MIR107, CSNK2A1, RIN3, TPSG1, PAX8, NAPSA, UTS2, DKK3, SNPH, TRHR, FRS2,
LXN, LARGE2, LILRB2, CAND1, ECSIT, UACA, HRG, SHANK3, CCL24, MIB2, MTMR4, CD247, SLC6A2, TRIP11, DENND1A, ECM1, PAK1IP1, EMP1, TRIM3, DNAAF10, SLC30A5, SYCP3, PIGG, MCRIP2, NXF1,
MRC2, MRPS7, CRHBP, TARP, CUL3, HTRA3, NINJ1, GGT2P, FYB1, OSTM1, KCNC1, ASIC1, MTHFS, GJB6, MMP12, MAST4, DLL4, SLIRP, DRD1, GFM2, PGAM2, STRA8, IK, TJP1, SLC22A8,
SCN3B, IGLL5, MMP1, CCL7, RASGRP3, IL4R, EXOC6B, MECP2, YWHAG, PAK1, AASDHPPT, WNT11, CCL21, IFIT3, MRS2, SNF8, RBMX, SGIP1, SESN1, ABAT, PKD1, CLIC3, CDC25C, KIFAP3, TEKT2,
SERPINF2, UBASH3B, TTYH1, RPS6KA3, TIRAP, VDAC3, UPF1, TP53I3, IL13, RAI1, LIPI, VDAC1, ADGRG2, TNFAIP2, ADORA1, SNED1, RAB13, CD1E, CLDN18, DBI, LGALS4, ARSD, CATSPER2, SEMA4A, CD2AP,
RYR3, GOLGA4, LIPA, TNFRSF10A, NEUROD1, EFEMP2, GNB5, IL3, CSAD, DAB2IP, INPP4A, SRR, CDK11A, CDKN2B, OSBP2, PDE4D, RAB9A, PDX1, SHANK2, GRB14, CHRNE, SIX3, KLF4, POU2F3, DLG5,
MAEL, DGKB, PER3, NR6A1, INPP5J, WFDC2, GGT1, OCIAD1, NDST1, SVIP, NRAS, SLC6A3, TFR2, SCGB3A1, NKX2-2, PACSIN2, BASP1, AIRE, GDF6, RAMP1, UBE2S, SLC5A4, ITPR2, SGSM3, NLRP6,
CCNE1, LARS1, GTF2I, SLC20A2, SBDS, VEZF1, SMN1, FOXL2, CCL22, TET3, CNOT2, SIL1, CNTN3, TNNT1, DPP7, CLEC9A, DEK, SLURP1, ANGPTL7, REPS1, USP14, ERVFRD-1, CACNG2, GRM2, EFNA4,
PDP1, NACAD, HADHA, MRPS31, DPP8, EWSR1, VSX1, FST, BPGM, TFDP3, CLCN4, SCGB3A2, PIK3R4, AMACR, DPP9, PGAM1, LTV1, FYCO1, ERAP1, CPNE1, SSR1, OCM, BMP1, HNF1A, PSMC1,
SLC8A3, PNOC, SNRPD2, PSMA2, NDUFB7, BMP15, SH2D1A, UPF2, SHROOM3, FZD8, DUOXA1, RNF19A, PRAME, ERP29, H2BC26, NOX1, H2BC18, H2BC5, H2BC9, TFEB, RCC1, S1PR3, PLB1, H2BC7, H2BC4,
CLEC12A, HERC1, BIRC5, IFITM2, CCM2, NAGLU, H2BC1, GLUD2, RAP1GAP, UBE2I, C4A, ARID1A, HACL2, PRKACA, PSMB4, MGLL, ADGRV1, CACNA1G, TNKS2, SULT1E1, ABCG4, CD48, COL18A1, FCN1, ANKLE1,
PEX3, FSCN1, PKD2, HMMR, TPPP, SORL1, AOPEP, KCNJ3, IRF1, MAP1B, IL22, LNX1, KCNC3, BACE1, GLRA1, IGSF3, OCM2, CEACAM3, ANTXR2

Gene set: membrane-bounded vesicle
Any small, fluid-filled, spherical organelle enclosed by a lipid bilayer. (Gene Ontology, GO_0031988)
